Phenotype: utilization of carbon source: decreased (citric acid)
Species: Candida albicans SC5314
Database: Candida Genome Database phenotype annotations
Parent terms: is a utilization of carbon source: decreased

Genes whose perturbation gives this phenotype (3):
- CTN1 (carnitine O-acetyltransferase): null, homozygous diploid, classical genetics, strain is Ura+ PMID:18227254
- FOX2 (bifunctional hydroxyacyl-CoA dehydrogenase/enoyl-CoA hydratase): null, homozygous diploid, classical genetics PMID:17158734
- SAK1: null, homozygous diploid, classical genetics PMID:28337802
